# PELRINONE

Organism: Homo sapiens
Source: Probes & Drugs

Targets (4):
- PDE4A (phosphodiesterase 4A): biochemical pActivity 5.4
- PDE4B (phosphodiesterase 4B): biochemical pActivity 5.4
- PDE4C (phosphodiesterase 4C): biochemical pActivity 5.4
- PDE4D (phosphodiesterase 4D): biochemical pActivity 5.4
